Organism: Homo sapiens
Source: ChEA3 tissue library, all tissues
Content: genes co-expressed with the factor in samples of this tissue

Co-expressed genes (300):
CIMIP1, LRRC46, WDR38, GAS2L2, TPPP3, CCDC17, RSPH1, TEKT1, CIBAR2, LDLRAD1, LRRC10B, CCDC78, CD164L2, RP11-467J12.4, UBXN10, CFAP45, SNTN, ODAD1, MS4A8, DNAI2, CLXN, FAM216B, TSPAN1, ZMYND10, SPEF1,
LRRC71, CDHR3, TMEM190, DCDC2B, C1orf87, SPATA18, CYP2F1, C11orf16, CFAP157, CCDC33, TUBA4B, CCDC190, ALDH3B1, CFAP65, CNGA4, DNAH9, SCGB1A1, LRRC23, WFDC2, BPIFB1, CROCC2, ROPN1L, CR392000.1, SLC44A4, CFAP100,
CYP4B1, DNAH3, DRC3, VWA3B, SCGB3A1, PLEKHS1, SAXO2, DNAI1, RSPH4A, CFAP43, NWD1, DRC1, LOC102723475, CAPSL, C11orf97, CXCL17, CRACDL, CFAP126, WFDC6, SPAG6, PRR29, TEKT4, CAPS, CFAP52, TMEM231,
CFAP141, CFAP73, APOBEC4, STOML3, NHLRC4, CFAP90, DTHD1, CFAP46, DNAAF1, CFAP57, CACNG6, FAM81B, CIMAP3, MORN5, GSTA2, DNAH10, CCDC146, MSMB, CLIC6, DNAH2, PLEKHG7, FHAD1, HOATZ, DNAH12, DNAH5,
ERICH3, KIF19, MAPK15, DNAAF3, ANKRD66, CIMIP2B, C7orf57, CFAP70, ADH7, CROCC, DNALI1, CFAP184, PRDX5, ECRG4, PIERCE1, CDS1, CETN2, ECT2L, SLC22A4, ARMC3, AGBL2, ODAD2, DRC7, ZBBX, SPAG17,
CFAP91, TSPAN19, CFAP276, CAPN9, AQP5, CFAP44, ATP2C2, CHST9, FRMPD2, CCDC187, DNAJA4, HYDIN, ODAD3, FANK1, SPAG8, AGR3, TUBB4B, DYNLT4, CCDC40, MUC15, CFAP263, DHRS9, ODAD4, AQP3, DZIP1L,
CDHR4, MARCHF10, SRD5A2, CABCOCO1, TTLL9, SLPI, DYNLRB2, CELSR1, RRAD, ALOX15, SAXO4, ALDH3A1, TTC29, AK8, IFT172, TEKT2, VWA3A, MUC5AC, DNAH6, DNAAF8, LRRC43, DYDC2, C22orf15, BPIFA1, IFT140,
TTC21A, BAIAP3, TIPE1, NEK10, DUOX1, ABCA13, GSTA1, RP11-569D9.5, CFAP53, MAP3K19, MUC20, DRC10, CFAP77, AK7, TTLL10, SERPINB11, RIBC1, VSTM2L, LRRC56, CFAP206, EFHB, SCNN1B, CYP2A13, FAM187A, PLAAT2,
TJP3, ELF3, DRC2, CYP2B7P, OMG, CCDC60, DNAH1, GRIN3B, ADGB, TMC4, SPATS1, PRR15, DRC9, TSNAXIP1, LRP11, CFAP144, BBOF1, MUC16, KATNIP, WNT9A, SPA17, DUOXA1, TOGARAM2, TRPV4, CATSPERD,
ARHGAP39, ANKMY1, DNAI3, EFHC1, EPHX1, NEK11, CFAP221, CES1, SEC14L3, RABL2A, ANKRD65, SPMIP6, CFAP95, ST6GALNAC1, CRIP1, RP1, FXYD3, RSPH10B, DNAH7, ERN2, TP73, CFAP99, C6orf118, ENKUR, DNAJB13,
MUC4, KCNRG, ST6GALNAC2, LRRC18, CCDC170, DLEC1, PPIL6, FAM174A, BICDL2, AKAP14, CC2D2A, NSUN7, DRC12, TFF3, SLC27A2, CIB1, DNAH11, CCDC74B, IL5RA, OSCP1, PACRG, KNDC1, SPEF2, CCDC39, CHST6,
IQCE, ZNF474, RAB36, FAM3D, CCDC89, RFX2, IFT54, SCNN1A, NME5, MDH1B, TEX26, ATP12A, USP43, TMEM232, IK, CLMN, SCPEP1, PROS1, LRTOMT, DNAAF19, PTPRT, CYB561, DNAI7, DYNLT5, AMY1C

Transcription factor: FOXJ1 (forkhead box J1)
